# WRKY15 binding targets

Organism: Arabidopsis thaliana
Source: Plant Cistrome DAP-seq (O'Malley et al. 2016)
Assay: DAP-seq on PCR-amplified, unmethylated leaf genomic DNA
Peaks: 6722
Target rule: peak summit from 1,000 bp upstream to 200 bp downstream of the gene start

Genes with a peak near their start (2545):
3BETAHSD/D1, A/N-InvD, AAC2, AAE18, AAO3, ABCA6, ABCB11, ABCB12, ABCB17, ABCB24, ABCB4, ABCC11, ABCC12, ABCG16, ABCG28, ABCG30, ABCG41, ABCG42, ABCI12, ACA1, ACA6, ACD6, ACLA-1, ACLA-3, ACO2,
ACS5, ACT12, ACX1, ADR1, ADSS, AGC2-1, AGD1, AGD13, AGD4, AGL66, AGL81, AGL91, AGP11, AGP30, AGP6, AIG2L, AKR4C10, AKRP, AL4, ALAAT2, ALD1, ALF5, ALG10, ALPHA DOX2, ALPHA-VPE,
AMT1;1, AMT1;3, AMY2, ANK1, ANL2, ANX1, AOC3, APL1, APRL5, APTX, APY1, ARF1, ARFA1E, ARI15, ARI16, ARR6, ARSK1, ASA1, ASB1, ASL1, AT1G01100, AT1G01540, AT1G01660, AT1G01670, AT1G01980,
AT1G02030, AT1G02040, AT1G02360, AT1G02405, AT1G02410, AT1G02590, AT1G02610, AT1G02620, AT1G02810, AT1G03030, AT1G03370, AT1G03590, AT1G03660, AT1G04360, AT1G04500, AT1G05020, AT1G05085, AT1G05450, AT1G05575, AT1G05700, AT1G06070, AT1G06135, AT1G06330, AT1G06790, AT1G06923,
AT1G07160, AT1G07170, AT1G07175, AT1G07200, AT1G07310, AT1G07473, AT1G07476, AT1G07728, AT1G08210, AT1G08340, AT1G08350, AT1G08360, AT1G08670, AT1G09026, AT1G09040, AT1G09176, AT1G09195, AT1G09370, AT1G09410, AT1G10180, AT1G10340, AT1G10745, AT1G10900, AT1G11040, AT1G11050,
AT1G11320, AT1G11490, AT1G11500, AT1G11540, AT1G11572, AT1G11620, AT1G11920, AT1G11925, AT1G12030, AT1G12211, AT1G12760, AT1G12990, AT1G13000, AT1G13010, AT1G13310, AT1G13380, AT1G13480, AT1G13485, AT1G13550, AT1G14010, AT1G14020, AT1G14260, AT1G14390, AT1G14650, AT1G14688,
AT1G14820, AT1G14990, AT1G15030, AT1G15350, AT1G15400, AT1G15410, AT1G15450, AT1G15530, AT1G15540, AT1G15670, AT1G15800, AT1G15810, AT1G15885, AT1G15890, AT1G16100, AT1G16225, AT1G16670, AT1G16930, AT1G17160, AT1G17230, AT1G17270, AT1G17450, AT1G17600, AT1G17610, AT1G17640,
AT1G17850, AT1G17860, AT1G17910, AT1G18335, AT1G18382, AT1G18420, AT1G18850, AT1G18940, AT1G19210, AT1G19240, AT1G19380, AT1G19390, AT1G19430, AT1G19880, AT1G20040, AT1G20310, AT1G20380, AT1G20410, AT1G20515, AT1G20640, AT1G21000, AT1G21280, AT1G21520, AT1G21928, AT1G22200,
AT1G22330, AT1G22403, AT1G22550, AT1G22570, AT1G22660, AT1G22810, AT1G23120, AT1G23510, AT1G23560, AT1G23590, AT1G23610, AT1G23710, AT1G23830, AT1G23840, AT1G24210, AT1G24230, AT1G24240, AT1G24320, AT1G24330, AT1G24420, AT1G24440, AT1G25390, AT1G25460, AT1G25570, AT1G25682,
AT1G26100, AT1G26200, AT1G26380, AT1G26390, AT1G26410, AT1G26470, AT1G26690, AT1G26771, AT1G26773, AT1G26930, AT1G27170, AT1G27180, AT1G27330, AT1G27695, AT1G27890, AT1G28250, AT1G28375, AT1G28510, AT1G28710, AT1G28720, AT1G28740, AT1G28750, AT1G28790, AT1G28800, AT1G28810,
AT1G28830, AT1G28840, AT1G28850, AT1G28860, AT1G28870, AT1G28880, AT1G28890, AT1G28910, AT1G28920, AT1G28930, AT1G28940, AT1G28950, AT1G28980, AT1G28990, AT1G29160, AT1G29179, AT1G29180, AT1G29670, AT1G29730, AT1G29980, AT1G30050, AT1G30060, AT1G30540, AT1G30550, AT1G30630,
AT1G30660, AT1G30720, AT1G30730, AT1G30780, AT1G30860, AT1G30910, AT1G30990, AT1G31090, AT1G31220, AT1G31270, AT1G31390, AT1G31790, AT1G32720, AT1G33230, AT1G33475, AT1G33600, AT1G33610, AT1G33710, AT1G33840, AT1G33880, AT1G33900, AT1G33970, AT1G34050, AT1G34320, AT1G34570,
AT1G34750, AT1G35210, AT1G35461, AT1G35625, AT1G36970, AT1G43680, AT1G44020, AT1G44160, AT1G45015, AT1G45229, AT1G45231, AT1G45236, AT1G45238, AT1G45240, AT1G45242, AT1G45244, AT1G45246, AT1G47400, AT1G47497, AT1G48070, AT1G48080, AT1G48200, AT1G48220, AT1G48490, AT1G48640,
AT1G48970, AT1G49000, AT1G49020, AT1G49030, AT1G49032, AT1G49290, AT1G49390, AT1G49790, AT1G49870, AT1G50180, AT1G50580, AT1G51240, AT1G51270, AT1G51370, AT1G51620, AT1G51645, AT1G51790, AT1G51805, AT1G51820, AT1G51823, AT1G51840, AT1G51850, AT1G51860, AT1G52000, AT1G52191,
AT1G52200, AT1G52440, AT1G52720, AT1G53163, AT1G53325, AT1G53330, AT1G53350, AT1G53366, AT1G53370, AT1G53633, AT1G53635, AT1G53710, AT1G54240, AT1G54355, AT1G54450, AT1G54700, AT1G54880, AT1G54890, AT1G55430, AT1G55440, AT1G55450, AT1G55460, AT1G55535, AT1G55700, AT1G55750,
AT1G55928, AT1G55980, AT1G56300, AT1G56380, AT1G56460, AT1G56540, AT1G57700, AT1G57906, AT1G59570, AT1G59740, AT1G59910, AT1G60010, AT1G60380, AT1G60420, AT1G60670, AT1G60783, AT1G60830, AT1G61100, AT1G61270, AT1G61353, AT1G61400, AT1G61420, AT1G61460, AT1G61470, AT1G61575,
AT1G61750, AT1G62250, AT1G63230, AT1G63580, AT1G63660, AT1G63730, AT1G63740, AT1G63750, AT1G63860, AT1G64295, AT1G64330, AT1G64380, AT1G64385, AT1G64680, AT1G64830, AT1G64840, AT1G64850, AT1G64910, AT1G65481, AT1G65483, AT1G65486, AT1G65500, AT1G65690, AT1G65845, AT1G65850,
AT1G65870, AT1G65900, AT1G65907, AT1G66080, AT1G66090, AT1G66440, AT1G66780, AT1G66830, AT1G66920, AT1G67310, AT1G67620, AT1G67635, AT1G67930, AT1G68070, AT1G68080, AT1G68110, AT1G68140, AT1G68180, AT1G68470, AT1G68650, AT1G68730, AT1G68872, AT1G68940, AT1G68945, AT1G69030,
AT1G69160, AT1G69350, AT1G69450, AT1G69520, AT1G69660, AT1G69790, AT1G69900, AT1G69980, AT1G70250, AT1G70420, AT1G70810, AT1G70970, AT1G70990, AT1G71080, AT1G71200, AT1G71280, AT1G71691, AT1G71910, AT1G72060, AT1G72125, AT1G72200, AT1G72290, AT1G72640, AT1G72860, AT1G72870,
AT1G72880, AT1G72900, AT1G72950, AT1G73740, AT1G73875, AT1G73970, AT1G74290, AT1G74300, AT1G74440, AT1G74680, AT1G74750, AT1G74790, AT1G74840, AT1G74870, AT1G74990, AT1G75710, AT1G75900, AT1G75920, AT1G76070, AT1G76120, AT1G76350, AT1G76370, AT1G76600, AT1G76780, AT1G76970,
AT1G77122, AT1G77290, AT1G77530, AT1G78190, AT1G78530, AT1G78780, AT1G78830, AT1G78915, AT1G79130, AT1G79570, AT1G80450, AT1G80510, AT2G01010, AT2G01023, AT2G01400, AT2G01410, AT2G01480, AT2G01560, AT2G01740, AT2G01790, AT2G02060, AT2G02550, AT2G02960, AT2G03810, AT2G04090,
AT2G04170, AT2G04680, AT2G04860, AT2G05140, AT2G05160, AT2G05910, AT2G07240, AT2G08986, AT2G10537, AT2G12290, AT2G12461, AT2G13665, AT2G14160, AT2G14635, AT2G14690, AT2G14692, AT2G14878, AT2G15560, AT2G15670, AT2G15780, AT2G15830, AT2G16270, AT2G16530, AT2G16594, AT2G16595,
AT2G17036, AT2G17043, AT2G17760, AT2G18140, AT2G18162, AT2G18420, AT2G18940, AT2G18980, AT2G19010, AT2G19060, AT2G19130, AT2G20110, AT2G20320, AT2G20453, AT2G20562, AT2G20760, AT2G20805, AT2G20830, AT2G20835, AT2G21195, AT2G21230, AT2G21480, AT2G21550, AT2G21840, AT2G21850,
AT2G22030, AT2G22160, AT2G22230, AT2G22650, AT2G22760, AT2G22795, AT2G22880, AT2G22942, AT2G23200, AT2G23321, AT2G23520, AT2G23530, AT2G23700, AT2G23820, AT2G24130, AT2G24300, AT2G24620, AT2G24693, AT2G24735, AT2G25220, AT2G25250, AT2G25520, AT2G25950, AT2G26360, AT2G26380,
AT2G27310, AT2G27320, AT2G27590, AT2G27660, AT2G28200, AT2G28270, AT2G28450, AT2G28460, AT2G28570, AT2G28770, AT2G28960, AT2G28970, AT2G28990, AT2G29065, AT2G29150, AT2G29520, AT2G29600, AT2G29790, AT2G29995, AT2G30180, AT2G30220, AT2G30300, AT2G30560, AT2G30650, AT2G30730,
AT2G30840, AT2G30850, AT2G30940, AT2G30984, AT2G31018, AT2G31345, AT2G31862, AT2G31990, AT2G32090, AT2G32170, AT2G32220, AT2G32295, AT2G32350, AT2G32415, AT2G32520, AT2G32600, AT2G33090, AT2G33390, AT2G33435, AT2G33585, AT2G33780, AT2G33793, AT2G33847, AT2G33850, AT2G33890,
AT2G33900, AT2G33910, AT2G33930, AT2G33940, AT2G33950, AT2G33960, AT2G33970, AT2G34000, AT2G34315, AT2G34330, AT2G34350, AT2G34400, AT2G34930, AT2G35250, AT2G35260, AT2G35380, AT2G35790, AT2G35830, AT2G35910, AT2G36180, AT2G36255, AT2G36260, AT2G36440, AT2G36470, AT2G36885,
AT2G37190, AT2G37310, AT2G37440, AT2G37680, AT2G37780, AT2G37820, AT2G38255, AT2G38550, AT2G38823, AT2G38870, AT2G39040, AT2G39410, AT2G39415, AT2G39420, AT2G39518, AT2G39530, AT2G39580, AT2G39630, AT2G39960, AT2G39980, AT2G40010, AT2G40020, AT2G40113, AT2G40920, AT2G40995,
AT2G41178, AT2G41750, AT2G41810, AT2G42020, AT2G42060, AT2G42110, AT2G42360, AT2G42770, AT2G42780, AT2G42980, AT2G43371, AT2G43375, AT2G43386, AT2G43580, AT2G43590, AT2G43620, AT2G43630, AT2G43690, AT2G43760, AT2G43890, AT2G44090, AT2G44220, AT2G44360, AT2G44370, AT2G44380,
AT2G44580, AT2G44660, AT2G44770, AT2G45360, AT2G45406, AT2G45434, AT2G45500, AT2G45670, AT2G45730, AT2G45850, AT2G45920, AT2G46493, AT2G46494, AT2G46535, AT2G46620, AT2G46915, AT2G47010, AT2G47550, AT2G47630, AT2G47890, AT3G01325, AT3G01331, AT3G01400, AT3G01513, AT3G01720,
AT3G01730, AT3G01740, AT3G01820, AT3G01830, AT3G01920, AT3G01961, AT3G02010, AT3G02315, AT3G02320, AT3G02430, AT3G02500, AT3G02790, AT3G03000, AT3G03272, AT3G03280, AT3G03500, AT3G03670, AT3G03700, AT3G03845, AT3G04180, AT3G04250, AT3G04545, AT3G04700, AT3G04721, AT3G04854,
AT3G05390, AT3G06142, AT3G06665, AT3G06880, AT3G06890, AT3G06895, AT3G07510, AT3G07930, AT3G08600, AT3G08910, AT3G08920, AT3G09030, AT3G09060, AT3G09330, AT3G09480, AT3G09490, AT3G09925, AT3G09930, AT3G09960, AT3G10250, AT3G10290, AT3G10300, AT3G10590, AT3G10610, AT3G10760,
AT3G11405, AT3G11420, AT3G11680, AT3G11825, AT3G12040, AT3G12150, AT3G12510, AT3G12650, AT3G12900, AT3G13310, AT3G13437, AT3G13440, AT3G13500, AT3G13594, AT3G13800, AT3G14030, AT3G14140, AT3G14470, AT3G15130, AT3G15200, AT3G15357, AT3G15430, AT3G15518, AT3G16552, AT3G17070,
AT3G17140, AT3G17150, AT3G17225, AT3G17410, AT3G17490, AT3G17850, AT3G17920, AT3G18250, AT3G18350, AT3G18450, AT3G18620, AT3G18640, AT3G18790, AT3G19320, AT3G19430, AT3G19610, AT3G19615, AT3G19630, AT3G19660, AT3G19663, AT3G19690, AT3G19790, AT3G19800, AT3G20160, AT3G20260,
AT3G20270, AT3G20380, AT3G20430, AT3G20530, AT3G20640, AT3G20760, AT3G21338, AT3G21340, AT3G21351, AT3G21620, AT3G21650, AT3G21940, AT3G21960, AT3G22020, AT3G22030, AT3G22060, AT3G22250, AT3G22270, AT3G22410, AT3G22430, AT3G22510, AT3G22530, AT3G22690, AT3G22800, AT3G23175,
AT3G23320, AT3G23390, AT3G23690, AT3G24068, AT3G24070, AT3G24190, AT3G24450, AT3G24518, AT3G24570, AT3G24610, AT3G25400, AT3G26440, AT3G26910, AT3G26950, AT3G27150, AT3G27400, AT3G27416, AT3G27420, AT3G27630, AT3G27640, AT3G27845, AT3G28480, AT3G28550, AT3G28630, AT3G29000,
AT3G29034, AT3G29430, AT3G29431, AT3G29580, AT3G29785, AT3G30345, AT3G30390, AT3G32047, AT3G33187, AT3G42180, AT3G42550, AT3G42770, AT3G43550, AT3G43890, AT3G44060, AT3G44400, AT3G44718, AT3G45080, AT3G45160, AT3G45180, AT3G45390, AT3G45440, AT3G45525, AT3G45660, AT3G45670,
AT3G45690, AT3G45710, AT3G46110, AT3G46170, AT3G46190, AT3G46280, AT3G46340, AT3G46370, AT3G46690, AT3G46730, AT3G46760, AT3G46850, AT3G46990, AT3G47050, AT3G47090, AT3G47100, AT3G47110, AT3G47380, AT3G47543, AT3G47550, AT3G47670, AT3G47830, AT3G48070, AT3G48080, AT3G48205,
AT3G48220, AT3G48237, AT3G48240, AT3G48420, AT3G48570, AT3G48640, AT3G48710, AT3G49130, AT3G49190, AT3G49370, AT3G49400, AT3G49410, AT3G49610, AT3G50010, AT3G50180, AT3G50210, AT3G50337, AT3G50550, AT3G50764, AT3G50845, AT3G50860, AT3G50900, AT3G51330, AT3G51340, AT3G51350,
AT3G51360, AT3G51440, AT3G51450, AT3G52060, AT3G52070, AT3G52105, AT3G52120, AT3G52520, AT3G52580, AT3G52610, AT3G52710, AT3G53080, AT3G53170, AT3G53235, AT3G53600, AT3G53775, AT3G54190, AT3G54200, AT3G54520, AT3G54530, AT3G54680, AT3G54750, AT3G54780, AT3G55050, AT3G55410,
AT3G55430, AT3G55646, AT3G55790, AT3G55840, AT3G56060, AT3G56390, AT3G56410, AT3G56750, AT3G57020, AT3G57480, AT3G57620, AT3G57640, AT3G57700, AT3G57790, AT3G57960, AT3G58310, AT3G58320, AT3G58370, AT3G58520, AT3G58600, AT3G58610, AT3G58720, AT3G58770, AT3G58940, AT3G59020,
AT3G59310, AT3G59320, AT3G59470, AT3G59570, AT3G59695, AT3G59780, AT3G59830, AT3G60090, AT3G60290, AT3G60540, AT3G60770, AT3G60780, AT3G60790, AT3G61035, AT3G61200, AT3G61560, AT3G61763, AT3G61770, AT3G61840, AT3G62080, AT3G62120, AT3G62160, AT3G62220, AT3G62330, AT3G62780,
AT3G62840, AT3G62988, AT3G63070, AT3G63270, AT3G63320, AT3G63360, AT3G63380, AT4G00005, AT4G00905, AT4G00955, AT4G01180, AT4G01270, AT4G01335, AT4G01380, AT4G01700, AT4G01735, AT4G01740, AT4G01780, AT4G01883, AT4G01890, AT4G01960, AT4G02200, AT4G02250, AT4G02320, AT4G02410,
AT4G03440, AT4G03443, AT4G03460, AT4G03945, AT4G03965, AT4G04315, AT4G05310, AT4G08360, AT4G08380, AT4G08450, AT4G08691, AT4G08850, AT4G09110, AT4G09120, AT4G09360, AT4G09420, AT4G09770, AT4G09775, AT4G09780, AT4G09784, AT4G10220, AT4G10603, AT4G10613, AT4G10730, AT4G10930,
AT4G11000, AT4G11270, AT4G11393, AT4G11440, AT4G11521, AT4G11630, AT4G11790, AT4G11930, AT4G11940, AT4G12010, AT4G12090, AT4G12870, AT4G13110, AT4G13130, AT4G13180, AT4G13500, AT4G13550, AT4G14190, AT4G14280, AT4G14370, AT4G14385, AT4G14390, AT4G14450, AT4G14615, AT4G14819,
AT4G14905, AT4G15053, AT4G15070, AT4G15075, AT4G15563, AT4G15670, AT4G16141, AT4G16162, AT4G16180, AT4G16190, AT4G16195, AT4G16235, AT4G16355, AT4G16500, AT4G16510, AT4G16563, AT4G16630, AT4G16650, AT4G16800, AT4G16840, AT4G17215, AT4G17280, AT4G17486, AT4G17590, AT4G17998,
AT4G18000, AT4G18205, AT4G18450, AT4G18460, AT4G18465, AT4G18501, AT4G18810, AT4G18815, AT4G18840, AT4G18900, AT4G19220, AT4G19370, AT4G19380, AT4G19460, AT4G19520, AT4G19925, AT4G19985, AT4G20000, AT4G20100, AT4G20150, AT4G20160, AT4G20460, AT4G20470, AT4G20770, AT4G20820,
AT4G20920, AT4G21240, AT4G21580, AT4G21720, AT4G22030, AT4G22470, AT4G22530, AT4G22640, AT4G22980, AT4G23330, AT4G23440, AT4G23460, AT4G23470, AT4G23490, AT4G23515, AT4G23520, AT4G23610, AT4G23720, AT4G23740, AT4G23860, AT4G23915, AT4G24090, AT4G24160, AT4G24265, AT4G24290,
AT4G24300, AT4G24310, AT4G24320, AT4G24780, AT4G25020, AT4G25390, AT4G25580, AT4G25660, AT4G25740, AT4G26040, AT4G26055, AT4G26380, AT4G26470, AT4G26480, AT4G26550, AT4G26940, AT4G27120, AT4G27190, AT4G27270, AT4G27480, AT4G27620, AT4G27640, AT4G27657, AT4G27740, AT4G27745,
AT4G27840, AT4G27850, AT4G27852, AT4G28150, AT4G28160, AT4G28380, AT4G28703, AT4G28780, AT4G29490, AT4G30020, AT4G30030, AT4G30150, AT4G30490, AT4G30640, AT4G31000, AT4G31650, AT4G31760, AT4G31875, AT4G31930, AT4G32000, AT4G32360, AT4G32378, AT4G32380, AT4G32390, AT4G32680,
AT4G32870, AT4G33060, AT4G33080, AT4G33160, AT4G33420, AT4G33540, AT4G33560, AT4G33590, AT4G33620, AT4G33820, AT4G34150, AT4G34180, AT4G34420, AT4G34480, AT4G34880, AT4G35360, AT4G36010, AT4G36390, AT4G36500, AT4G36510, AT4G36660, AT4G36750, AT4G36945, AT4G36960, AT4G37100,
AT4G37180, AT4G37700, AT4G37950, AT4G38060, AT4G38480, AT4G38820, AT4G38932, AT4G38940, AT4G39280, AT4G40011, AT4G40065, AT4G40070, AT5G01110, AT5G01130, AT5G01350, AT5G01570, AT5G01890, AT5G02050, AT5G02060, AT5G02530, AT5G02615, AT5G02670, AT5G02680, AT5G03020, AT5G03370,
AT5G03380, AT5G03390, AT5G03495, AT5G03700, AT5G03905, AT5G04730, AT5G05190, AT5G05230, AT5G05300, AT5G05310, AT5G05400, AT5G05710, AT5G06190, AT5G06330, AT5G06480, AT5G06540, AT5G06740, AT5G06990, AT5G07135, AT5G07150, AT5G07330, AT5G07360, AT5G07620, AT5G07650, AT5G07770,
AT5G07940, AT5G08310, AT5G08450, AT5G08460, AT5G08690, AT5G09630, AT5G10150, AT5G10340, AT5G10560, AT5G10605, AT5G10660, AT5G10690, AT5G10695, AT5G10880, AT5G10890, AT5G11080, AT5G11250, AT5G11325, AT5G11500, AT5G11620, AT5G11830, AT5G11880, AT5G11970, AT5G12120, AT5G12340,
AT5G13890, AT5G13940, AT5G13950, AT5G13970, AT5G14020, AT5G14030, AT5G14700, AT5G14980, AT5G14995, AT5G15000, AT5G15030, AT5G15570, AT5G15870, AT5G15880, AT5G16070, AT5G16110, AT5G16170, AT5G16210, AT5G16230, AT5G16470, AT5G16810, AT5G16870, AT5G16880, AT5G16940, AT5G17110,
AT5G17165, AT5G17262, AT5G17570, AT5G17680, AT5G18160, AT5G18210, AT5G18360, AT5G18370, AT5G18500, AT5G18661, AT5G19151, AT5G19172, AT5G19210, AT5G19221, AT5G19230, AT5G19700, AT5G19750, AT5G20045, AT5G20050, AT5G20060, AT5G20660, AT5G20890, AT5G22270, AT5G22560, AT5G23340,
AT5G23520, AT5G23989, AT5G24040, AT5G24070, AT5G24610, AT5G24940, AT5G25050, AT5G25422, AT5G25440, AT5G25450, AT5G25625, AT5G25630, AT5G25640, AT5G25820, AT5G25860, AT5G25920, AT5G25970, AT5G26180, AT5G27010, AT5G27020, AT5G27490, AT5G27495, AT5G28000, AT5G28295, AT5G28320,
AT5G28630, AT5G28660, AT5G28823, AT5G32440, AT5G32450, AT5G33330, AT5G35526, AT5G35732, AT5G35740, AT5G35930, AT5G36925, AT5G36930, AT5G37210, AT5G37450, AT5G37980, AT5G38020, AT5G38210, AT5G38212, AT5G38250, AT5G38270, AT5G38340, AT5G38610, AT5G38900, AT5G38990, AT5G39020,
AT5G39090, AT5G39250, AT5G39365, AT5G39370, AT5G39580, AT5G39581, AT5G39770, AT5G39990, AT5G40080, AT5G40090, AT5G40100, AT5G40510, AT5G40540, AT5G40590, AT5G40595, AT5G40690, AT5G40855, AT5G40860, AT5G41100, AT5G41140, AT5G41170, AT5G41280, AT5G41300, AT5G41660, AT5G41860,
AT5G42010, AT5G42330, AT5G42420, AT5G42440, AT5G42950, AT5G43100, AT5G43230, AT5G43260, AT5G43401, AT5G43520, AT5G43570, AT5G43960, AT5G44090, AT5G44375, AT5G44470, AT5G44550, AT5G44568, AT5G44585, AT5G44600, AT5G44660, AT5G44730, AT5G44910, AT5G44920, AT5G44970, AT5G44990,
AT5G45000, AT5G45480, AT5G45490, AT5G45660, AT5G45760, AT5G45780, AT5G46070, AT5G46260, AT5G46325, AT5G46780, AT5G46950, AT5G46960, AT5G47260, AT5G47290, AT5G47300, AT5G47730, AT5G47740, AT5G47940, AT5G47980, AT5G48440, AT5G48500, AT5G48605, AT5G48657, AT5G48675, AT5G48770,
AT5G48780, AT5G49555, AT5G49680, AT5G49920, AT5G50130, AT5G50220, AT5G50880, AT5G50890, AT5G50930, AT5G51030, AT5G51180, AT5G51260, AT5G51270, AT5G51300, AT5G51380, AT5G51410, AT5G51590, AT5G51620, AT5G51680, AT5G51800, AT5G52140, AT5G52810, AT5G52815, AT5G52820, AT5G52975,
AT5G53030, AT5G53050, AT5G53110, AT5G53486, AT5G53910, AT5G53990, AT5G54062, AT5G54220, AT5G54370, AT5G54620, AT5G54720, AT5G54760, AT5G54860, AT5G55055, AT5G55060, AT5G55100, AT5G55131, AT5G55132, AT5G55350, AT5G55440, AT5G55560, AT5G55600, AT5G55610, AT5G56770, AT5G57010,
AT5G57040, AT5G57230, AT5G57400, AT5G57500, AT5G57535, AT5G58000, AT5G58660, AT5G58720, AT5G58784, AT5G58787, AT5G59260, AT5G59270, AT5G59410, AT5G59490, AT5G59500, AT5G59650, AT5G59680, AT5G59700, AT5G59990, AT5G60280, AT5G60320, AT5G60530, AT5G60615, AT5G60750, AT5G60760,
AT5G61260, AT5G61470, AT5G61550, AT5G61560, AT5G61660, AT5G62150, AT5G62260, AT5G62420, AT5G62930, AT5G63080, AT5G63085, AT5G63168, AT5G63180, AT5G63340, AT5G63900, AT5G64100, AT5G64120, AT5G64180, AT5G64190, AT5G64540, AT5G64541, AT5G64590, AT5G64710, AT5G64830, AT5G65130,
AT5G65166, AT5G65180, AT5G65220, AT5G65490, AT5G65495, AT5G66240, AT5G66270, AT5G66390, AT5G66480, AT5G66490, AT5G66590, AT5G66790, AT5G66860, AT5G67220, AT5G67410, AT5G67630, AT5MAT, ATAUX2-11, ATB' GAMMA, ATBFRUCT1, ATCS, ATE1, ATECP31, ATG2, ATHAL3B,
ATL15, ATL9, ATM1, ATMND1, ATPMEPCRC, ATPQ, ATR2, ATS2, ATSAC1B, ATSYTF, AUG1, AUL1, AVA-P4, AZG1, AZG2, BAM7, BAP2, BCA6, BET9, BETAG4, BFT, BGAL17, BHLH100, BIA1, BIO1,
BME3, BPEp, BSK1, BSL1, BSU1, BZIP17, bZIP2, CAD1, CAD6, CAF1b, CAM2, CAM3, CAM9, Cand6, CARA, CARB, CASP4, CAT2, CAX5, CB5LP, CBL6, CBL7, CBP60G, CCoAOMT1, CCP3,
CCR1, CCR2, CCS52A2, CCX4, CDEF1, CDL1, CER2, CER4, CER7, CERK1, CESA5, CGL1, CHI, CHIA, CHX16, CHX18, CHX20, CHX26, CHX27, CHX6A, CINV2, CIPK13, CIPK21, CIPK22, CK1,
CKB3, ckl4, CLE1, CLE13, CLE14, CLE41, CLE6, CLPP5, CLV1, CM2, CNBT1, CNGC14, CNGC17, CNGC3, CNGC8, CNX5, COPT5, COS1, CP1, CPC, CPI1, CPK6, CR4, CRK10, CRK11,
CRK13, CRK15, CRK18, CRK19, CRK24, CRK25, CRK26, CRK29, CRK3, CRK31, CRK34, CRK37, CRK5, CRK6, CSLA02, CSLB01, CSN5A, CWINV2, CXE13, CXE20, CYCA2;3, CYCB2;4, CYCD2;1, CYCD3;3, CYCT1;3,
CYP59, CYP704A2, CYP705A12, CYP705A13, CYP705A2, CYP705A20, CYP705A25, CYP705A27, CYP705A28, CYP705A33, CYP705A6, CYP705A8, CYP705A9, CYP718, CYP71A18, CYP71B2, CYP71B26, CYP71B34, CYP71B7, CYP721A1, CYP76C4, CYP76C7, CYP78A8, CYP81D3, CYP81D7,
CYP81D8, CYP81K1, CYP81K2, CYP82C4, CYP86A2, CYP86A4, CYP94B1, CZF1, D-CDES, D2HGDH, DABB1, DAF1, DAR6, DCP5, DDI1, DEL3, DFR, DG1, DGK2, DHAR1, DL1B, DL1C, DLAH, DOF4.7, DRIP1,
DUR3, EC1.4, ECA2, EDA11, EDA18, EDA21, EDA3, EDA36, EDA39, EDA8, EDL3, EDS5, EER4, EHD2, EIF4B1, ELF4, ELF5A-3, EM1, emb1027, EMB1290, emb1513, emb1967, emb2739, EMB2744, emb2746,
EMB2763, EMB2766, EMB3123, EMB3127, EMB3137, EMB3144, EMB3147, EML1, ENGase85A, ENODL9, ENP, ENT1, EP1, EP3, EPC1, EPF1, ERCC1, ERF53, ERO1, ESP, ETG1, EXLA3, EXO70C2, EXO70F1, EXO70H1,
EXO70H2, EXO70H7, FBH1, FBW2, FCLY, FH19, FH4, FH8, FKF1, FLA14, FLOT1, FLS4, FMO GS-OX1, FQR1, FRD3, FRK1, FRS4, FRS5, FRU, FUT10, FUT4, FUT6, G3Pp3, G6PD4, GA2OX4,
GAD4, GAMMA-H2AX, GATA14, GATA3, GAUT6, GAUT7, GB1, GCL2, GCS1, GER1, GER2, GFAT, GGPS4, GH3.17, GH3.9, GH9B16, GH9B17, GH9B6, GL22, GLB1, GLB3, GLOX1, GLP5, GLR1.3, GLR2.1,
GLR3.3, GMD1, GMII, GNA1, GNC, GONST4, GOS11, GPAT1, GPAT9, GPCR, GRF7, GRP19, GS2, GSA1, GSA2, GSO1, GSTT3, GSTU10, GSTU22, GSTU28, GSTU3, GSTU5, GSTU8, GTR1, GTR2,
HA7, HAC4, HAE, HAG2, HAM2, HAOX1, HAP8, HB-7, HB18, HB24, HB26, HB4, HBP1, HCEF1, HCF107, HCF153, HDG1, HDK, HEMA2, hemb2, HEMG2, HINT4, HIPP22, HLECRK, HO4,
HPT1, HR3, HRS1, HSL1, HSP17.6A, HVA22C, HXK1, HXK2, HYD1, I-2, IAA14, IAA2, IAA30, ICK3, IDD1, IDL1, IIL1, IKU2, ILA, ILL2, ILL3, INT3, INT4, IOS1, iPGAM2,
IPK1, IPK2a, IPP2, IQD18, IRE1A, IRT1, IRX1, IRX14-L, IRX15-L, ISU1, IWS1, JAZ1, JAZ12, KAC1, KAT3, KCO3, KCS4, Kin3, KT1, KTI1, KU80, KUP7, LAC17, LACS3, LACS4,
LAP6, LCD, LCR29, LCR38, LCR39, LCR60, LCR82, LCR9, LDOX, LEA, LEA14, LECRKA4.1, LECRKA4.3, LHT7, LigB, LIL3:1, LOG3, LOG4, LOL2, LOV1, LPA1, LPPepsilon1, LpxD1, LRL2, LSF1,
LSM3A, LUH, LUL3, LUL4, LURP1, LUT2, LYK4, LYK5, LYM2, MAF5, MAPKKK14, MC2, MEA, MEB2, MED6, MEE16, MEE39, MEK1, MES14, MGH3, MIM, MIPS3, MIR157c, MIR166e, MIR168b,
MIR169e, MIR173, MIR399a, MIR399f, MIR407, MIR426, MIR773a, MIR778, MIR829, MKK2, MKS1, MLO12, MLO14, MLO15, MLO2, MMD1, MMZ2, MORF4, MOT1, MPK17, MPK2, MPK20, MRPL11, MS2, MSRB2,
MTHFR1, mtHsc70-1, MTM2, MVD1, MYB1, MYB107, MYB108, MYB120, MYB16, MYB23, MYB31, MYB3R-3, MYB41, MYB4R1, MYB6, MYB61, NAC001, NAC015, NAC020, NAC032, NAC044, NAC095, NAC101, NAI2, NAK,
NAS2, NAXT1, NCS1, NDB4, NDL2, NDT1, NEK4, Nek7, NF-YC8, NFD4, NFU1, NGA1, NGA2, NHO1, NHX4, NiaP, NIP2;1, NIP3;1, NIP4;2, NIP5;1, NIP6;1, NIT3, NLA, NodGS, NOXY2,
NP1, NPC1, NPL41, NPR4, NPY5, NRPB10, NRPB12, NS1, NSL1, NTMC2T4, NUC-L2, NUDT5, NUDT6, NUDX1, NUDX25, NUDX27, NYE1, OASA2, OBE1, OCT2, OCT6, OFP4, OGG1, OPCL1, ORP1A,
ORP3C, ORP4A, OTP80, OTP86, OVA5, OWL1, P4H5, PAB2, PAKRP1, PANK2, PAP1, PAP6, PAP7, PAP9, PBCP, PBL1, PC-MYB1, PCB2, PDE149, PDE334, PDE337, PDF1.5, PDIL1-2, PDIL1-3, PDIL2-2,
PDV2, PDX2, pEARLI4, PEN2, PEP7, PEPKR1, PER4, PER64, PERK9, PEX11D, PEX19-1, PFD6, PGR5-LIKE A, PGSIP3, PGSIP4, PH1, PHB3, PHF1, PHO2, PHS1, PHT1;1, PHT1;2, PHT1;3, PHT1;4, PHT1;9,
PHT4;3, PHT4;6, PI4K GAMMA 1, PIP5K3, PIP5K9, PIRL1, PIRL6, PK1, PLDBETA1, PLDGAMMA3, PLL2, PLL3, PLL5, PME44, POLA2, PP2-A3, PP2-A7, PP2-B2, PP2-B5, PP2-B6, PP2C5, PP2CG1, PPC1, PPC4, PPI2,
PR4, PRL, PROPEP1, PROPEP3, PROT2, PRP40A, PRX52, PSAD-2, PSBW, PSD2, PSK3, PSK6, PSY1, PSY1R, PUB12, PUB13, PUB14, PUB17, PUB22, PUB23, PUM23, PUM6, PUP12, PUP14, PUP19,
PUP8, PWP2, PYD2, PYK10, PYL3, PYL7, PYRB, QSOX1, RABA1b, RABA1e, RABA5a, RABA6a, RABA6b, RABH1e, RALFL22, RALFL30, RANBP1, RAP2.10, RAP2.7, RAP2.9, RAPTOR2, RAV2, RBK2, RBL6, RBL7,
RDUF1, RECA1, REM22, RFC3, RGF7, RGLG2, RGXT2, RHS19, RIN13, RIN3, RIN4, RK3, RKD4, RKP, RL5, RLP13, RLP14, RLP15, RLP2, RLP38, RLP46, RLP5, RLP9, RNR1, ROF1,
ROPGEF4, ROPGEF6, RPB5E, RPL12-C, RPL4, RPM1, RPS2, RPT2a, RPT6A, RRP41L, RRS1, RTFL11, RTL1, RTL2, SAE2, SAG20, SAP10, SARA1A, SAUR21, SAUR63, SCAR4, SCE1, SCL13, SCPL15, SCPL19,
scpl26, SCRL12, SCRL19, SCRL21, SCRL25, SD1-29, SD2-5, SDG38, SDH2-3, SDHAF2, SDR5, SEC, SEC14, SEF, SEP1, SERAT2;1, SETH6, SGR2, SGR9, SHB1, SIB2, SIEL, SIG2, SIGA, SK 11,
SK1, SK16, sks4, SKS6, SLK1, SLP1, SLP2, SLY2, SMC6A, SMZ, SNAP33, SNRK2.7, SOG1, SOL1, SP1L3, SP1L4, SPI, SPL1, SPPL4, SPS1F, SPT42, SRFR1, SRS2, SS2, SS3,
STN7, STOP1, STT3A, SUB1, SULTR1;1, SULTR1;2, SUMO3, SUT2, SUVH4, SUVR1, SWEET2, SWI3C, SYN1, SYP111, SYP121, SYP32, SYP42, SYP73, SZF1, TAF4B, TAG1, TAP46, TAS1C, TAT7, TBL15,
TBL27, TBL30, TBL39, TCP20, TCP4, TDR1, TGA6, TH8, THO7, TI1, TIM13, TIP1, TO1, TOM22-V, TOP3A, TPI, TPP, TPPC, TPR1, TPR10, TPS10, TRFL10, TRFL6, TRM3, TRX-M4,
TRX2, TRX5, TSBtype2, TSD2, TT12, TT2, TT8, TTA1, TTL3, TTL4, TUB1, Tudor1, U12, U2.2, UBC33, UBP11, UF3GT, UGT71C5, UGT71D1, UGT72B3, UGT73B5, UGT75B1, UGT76B1, UGT76C2, UGT84A2,
UGT84A4, UGT85A2, UGT88A1, UKL2, UMAMIT10, UMAMIT15, UMAMIT37, UPS1, USP, UTR3, UVH1, UVH3, UVR8, UXS6, VAP27-1, VCL1, VIK, VIP5, VMA10, VPS25, VPS26A, VPS45, VRN5, VSP1, VSR5,
VSR6, VTC5, WAG1, WAKL2, WAKL4, WAKL5, WAKL6, WAVH2, WOX4, WRKY11, WRKY15, WRKY17, WRKY19, WRKY22, WRKY26, WRKY27, WRKY29, WRKY30, WRKY35, WRKY42, WRKY47, WRKY50, WRKY7, WRKY72, WRKY8,
WRKY9, WRR4, XGD1, XLG2, XSP1, XT2, XTH12, YDA, YSL3, YSL4, YUC8, YUC9, ZAT11, ZFP5, ZIGA4, ZIP10, ZIP2, ZIP8, ZPR1, ZWI

Family: WRKY
Product: WRKY DNA-binding protein 15
GEO sample: GSM1925685
